Organism: Homo sapiens
Source: Enrichr library DisGeNET
Set type: genes associated with a disease
Resource: https://www.disgenet.org

Genes (48):
PLA2G7, TNNT2, TLR4, KNG1, LPA, CRP, PON1, RYR2, MMRN1, LMNA, ABCB1, CX3CR1, KCNH2, HMOX1, CP, NOS1AP, KCNQ1, SLC6A4, MAOA, KCNA3, CD36, CECR, MIR146A, CXCL8, CCL5,
HP, RWS, NR3C2, MYH7, TFPI, SCN5A, SCD, DMPK, EDN1, SERPINE1, MTHFR, PLA2G4A, ADRA2B, MYBPC3, TNNI3, ITGB3, ACE, CCL2, ERBB2, MMP3, ADAM17, SPP1, CYP2C19

Gene set: cardiac event
